Organism: Homo sapiens
Source: Probes & Drugs

Targets (61):
- GIPR (gastric inhibitory polypeptide receptor): biochemical pActivity 4.67
- NAE1 (NEDD8 activating enzyme E1 subunit 1): biochemical pActivity 4.78
- PTGS2 (prostaglandin-endoperoxide synthase 2): biochemical pActivity 4.61
- PDE4D (phosphodiesterase 4D): biochemical pActivity 5.86
- AGTR2 (angiotensin II receptor type 2): biochemical pActivity 5.02
- HTR2A (5-hydroxytryptamine receptor 2A): biochemical pActivity 5.34; cellular pActivity 5.31
- CNR1 (cannabinoid receptor 1): biochemical pActivity 6.94; cellular pActivity 4.8
- RORC (RAR related orphan receptor C): biochemical pActivity 4.62
- PPARG (peroxisome proliferator activated receptor gamma): biochemical pActivity 6.17; cellular pActivity 5.38
- HPGD (15-hydroxyprostaglandin dehydrogenase): biochemical pActivity 4.5
- PTGS1 (prostaglandin-endoperoxide synthase 1): biochemical pActivity 4.58
- OPRM1 (opioid receptor mu 1): biochemical pActivity 5.33
- ADORA3 (adenosine A3 receptor): biochemical pActivity 5.72
- PDE3A (phosphodiesterase 3A): biochemical pActivity 4.92
- TBXA2R (thromboxane A2 receptor): biochemical pActivity 5.77
- CCKAR (cholecystokinin A receptor): biochemical pActivity 4.66
- GABRG2 (gamma-aminobutyric acid type A receptor subunit gamma2): cellular pActivity 4.82
- DRD3 (dopamine receptor D3): biochemical pActivity 4.63
- ESR1 (estrogen receptor 1): biochemical pActivity 5.07
- NR1I2 (nuclear receptor subfamily 1 group I member 2): biochemical pActivity 5.58
- KDM4E (lysine demethylase 4E): biochemical pActivity 4.5
- CHRM2 (cholinergic receptor muscarinic 2): cellular pActivity 5.34
- CYP3A4 (cytochrome P450 family 3 subfamily A member 4): biochemical pActivity 4.9
- CCKBR (cholecystokinin B receptor): biochemical pActivity 4.51
- GABRA1 (gamma-aminobutyric acid type A receptor subunit alpha1): cellular pActivity 4.82
- HBB (hemoglobin subunit beta): biochemical pActivity 4.7
- POLI (DNA polymerase iota): biochemical pActivity 5.21
- ADRA1A (adrenoceptor alpha 1A): biochemical pActivity 5.02; cellular pActivity 5.27
- MLNR (motilin receptor): biochemical pActivity 4.66
- SLCO1B1 (solute carrier organic anion transporter family member 1B1): cellular pActivity 6.27
- NR3C1 (nuclear receptor subfamily 3 group C member 1): biochemical pActivity 5.29
- ADRA2C (adrenoceptor alpha 2C): biochemical pActivity 4.92
- AR (androgen receptor): biochemical pActivity 5.0
- HTR1A (5-hydroxytryptamine receptor 1A): cellular pActivity 5.29
- POLH (DNA polymerase eta): biochemical pActivity 4.95
- OPRK1 (opioid receptor kappa 1): biochemical pActivity 4.74
- ADRB2 (adrenoceptor beta 2): biochemical pActivity 4.8
- SLCO1B3 (solute carrier organic anion transporter family member 1B3): cellular pActivity 5.66
- GABRA2 (gamma-aminobutyric acid type A receptor subunit alpha2): cellular pActivity 4.82
- HRH1 (histamine receptor H1): biochemical pActivity 4.54
- HSD17B10 (hydroxysteroid 17-beta dehydrogenase 10): biochemical pActivity 4.4
- SLC6A2 (solute carrier family 6 member 2): biochemical pActivity 4.93
- OPRD1 (opioid receptor delta 1): biochemical pActivity 5.04
- ADRB1 (adrenoceptor beta 1): biochemical pActivity 4.75
- MAPK1 (mitogen-activated protein kinase 1): biochemical pActivity 4.45
- TP53 (tumor protein p53): biochemical pActivity 4.6
- ADRA2B (adrenoceptor alpha 2B): biochemical pActivity 4.95
- SCN5A (sodium voltage-gated channel alpha subunit 5): cellular pActivity 4.55
- CHRM3 (cholinergic receptor muscarinic 3): biochemical pActivity 4.87
- ADRA2A (adrenoceptor alpha 2A): biochemical pActivity 4.85
- ALOX15 (arachidonate 15-lipoxygenase): biochemical pActivity 4.5
- ABCG2 (ATP binding cassette subfamily G member 2 (JR blood group)): cellular pActivity 5.3
- CACNA1C (calcium voltage-gated channel subunit alpha1 C): biochemical pActivity 4.94
- POLK (DNA polymerase kappa): biochemical pActivity 5.14
- PGR (progesterone receptor): biochemical pActivity 5.08
- NPY1R (neuropeptide Y receptor Y1): biochemical pActivity 4.53
- SLC6A3 (solute carrier family 6 member 3): biochemical pActivity 4.89
- AGTR1 (angiotensin II receptor type 1): antagonist; biochemical pActivity 7.82; drug target
- GABRB2 (gamma-aminobutyric acid type A receptor subunit beta2): cellular pActivity 4.82
- RECQL (RecQ like helicase): biochemical pActivity 4.55
- HTR2B (5-hydroxytryptamine receptor 2B): cellular pActivity 5.11

Compound: CANDESARTAN CILEXETIL
